Organism: Homo sapiens
Source: miEAA, miRTarBase mature

microRNAs (23):
- hsa-miR-218-5p
- hsa-miR-1296-5p
- hsa-miR-181c-5p
- hsa-miR-16-5p
- hsa-miR-141-3p
- hsa-miR-222-3p
- hsa-miR-6501-3p
- hsa-miR-877-3p
- hsa-miR-147a
- hsa-miR-92a-3p
- hsa-miR-484
- hsa-miR-181b-5p
- hsa-miR-181a-5p
- hsa-miR-3678-3p
- hsa-miR-8485
- hsa-miR-6818-5p
- hsa-miR-2467-3p
- hsa-miR-5010-3p
- hsa-miR-181d-5p
- hsa-miR-93-5p
- hsa-miR-196a-5p
- hsa-miR-324-5p
- hsa-miR-200a-3p

microRNA set: IPO5
